# ZNF217

Organism: Homo sapiens
Source: Harmonizome dataset Pathway Commons Protein-Protein Interactions
Set type: interacting protein
Association: protein-protein associations from low-throughput or high-throughput protein-protein interaction data
Measurement: association by data aggregation

zinc finger protein 217.  (NCBI Entrez Gene Database, 7764)

Genes (103):
- WDR5 (WD repeat domain 5)
- ING2 (inhibitor of growth family member 2)
- MTA1 (metastasis associated 1)
- GATAD2A (GATA zinc finger domain containing 2A)
- BEND3 (BEN domain containing 3)
- SIN3A (SIN3 transcription regulator family member A)
- ZNF516 (zinc finger protein 516)
- ZNF521 (zinc finger protein 521)
- ZMYM2 (zinc finger MYM-type containing 2)
- GSE1 (Gse1 coiled-coil protein)
- TRERF1 (transcriptional regulating factor 1)
- RCOR2 (REST corepressor 2)
- HDIP1 (HDAC and MIER1 interacting protein 1)
- CTBP1 (C-terminal binding protein 1)
- ZNF609 (zinc finger protein 609)
- KPNA3 (karyopherin subunit alpha 3)
- BRMS1 (BRMS1 transcriptional repressor and anoikis regulator)
- MIER1 (MIER1 transcriptional regulator)
- RB1 (RB transcriptional corepressor 1)
- SRRM2 (serine/arginine repetitive matrix 2)
- ESD (esterase D)
- ARID4B (AT-rich interaction domain 4B)
- CSNK2B (casein kinase 2 beta)
- KDM5B (lysine demethylase 5B)
- VBP1 (VHL binding protein 1)
- HMG20B (high mobility group 20B)
- SAP30L (SAP30 like)
- GATAD1 (GATA zinc finger domain containing 1)
- KPNA1 (karyopherin subunit alpha 1)
- APPL1 (adaptor protein, phosphotyrosine interacting with PH domain and leucine zipper 1)
- PHF12 (PHD finger protein 12)
- CDK2AP1 (cyclin dependent kinase 2 associated protein 1)
- PFDN6 (prefoldin subunit 6)
- SAP130 (Sin3A associated protein 130)
- DNAJA1 (DnaJ heat shock protein family (Hsp40) member A1)
- RERE (arginine-glutamic acid dipeptide repeats)
- HMG20A (high mobility group 20A)
- RREB1 (ras responsive element binding protein 1)
- TXNDC5 (thioredoxin domain containing 5)
- EHMT2 (euchromatic histone lysine methyltransferase 2)
- IKZF2 (IKAROS family zinc finger 2)
- SINHCAF (SIN3-HDAC complex associated factor)
- TRMT61A (tRNA methyltransferase 61A)
- SAP30 (Sin3A associated protein 30)
- ADH5 (alcohol dehydrogenase 5 (class III), chi polypeptide)
- PHF21A (PHD finger protein 21A)
- RCOR1 (REST corepressor 1)
- CDYL (chromodomain Y like)
- CHD4 (chromodomain helicase DNA binding protein 4)
- MBD3 (methyl-CpG binding domain protein 3)
- MTA3 (metastasis associated 1 family member 3)
- IPO5 (importin 5)
- ZBTB2 (zinc finger and BTB domain containing 2)
- ADNP (activity dependent neuroprotector homeobox)
- ACTL6A (actin like 6A)
- RBBP7 (RB binding protein 7, chromatin remodeling factor)
- IDH2 (isocitrate dehydrogenase (NADP(+)) 2)
- ARID4A (AT-rich interaction domain 4A)
- MIDEAS (mitotic deacetylase associated SANT domain protein)
- MIER3 (MIER family member 3)
- CHD3 (chromodomain helicase DNA binding protein 3)
- TBL1XR1 (TBL1X/Y related 1)
- GATAD2B (GATA zinc finger domain containing 2B)
- KPNA6 (karyopherin subunit alpha 6)
- UBC (ubiquitin C)
- BBX (BBX high mobility group box domain containing)
- ZNF687 (zinc finger protein 687)
- ZMYM3 (zinc finger MYM-type containing 3)
- MBD2 (methyl-CpG binding domain protein 2)
- MIER2 (MIER family member 2)
- SIN3B (SIN3 transcription regulator family member B)
- ACADM (acyl-CoA dehydrogenase medium chain)
- MTA2 (metastasis associated 1 family member 2)
- ZNF592 (zinc finger protein 592)
- NARS1 (asparaginyl-tRNA synthetase 1)
- ELAVL1 (ELAV like RNA binding protein 1)
- SNRNP70 (small nuclear ribonucleoprotein U1 subunit 70)
- BRMS1L (BRMS1 like transcriptional repressor)
- ING1 (inhibitor of growth family member 1)
- KPNA4 (karyopherin subunit alpha 4)
- KDM1A (lysine demethylase 1A)
- SUDS3 (SIN3A corepressor complex component SDS3)
- DNTTIP1 (deoxynucleotidyltransferase terminal interacting protein 1)
- EMSY (EMSY transcriptional repressor, BRCA2 interacting)
- CTBP2 (C-terminal binding protein 2)
- ZMYND8 (zinc finger MYND-type containing 8)
- PFDN5 (prefoldin subunit 5)
- HDAC2 (histone deacetylase 2)
- BCL11A (BCL11 transcription factor A)
- CSNK2A1 (casein kinase 2 alpha 1)
- ZNF827 (zinc finger protein 827)
- PWWP2A (PWWP domain containing 2A)
- H3-4 (H3.4 histone, cluster member)
- TNRC18 (trinucleotide repeat containing 18)
- ZNF512B (zinc finger protein 512B)
- IKZF1 (IKAROS family zinc finger 1)
- PFDN2 (prefoldin subunit 2)
- HDAC1 (histone deacetylase 1)
- BCL11B (BCL11 transcription factor B)
- RCOR3 (REST corepressor 3)
- ARID5B (AT-rich interaction domain 5B)
- KDM5A (lysine demethylase 5A)
- RBBP4 (RB binding protein 4, chromatin remodeling factor)

Link: http://www.ncbi.nlm.nih.gov/gene/7764
